AP3M2
Homo sapiens, Harmonizome dataset Pathway Commons Protein-Protein Interactions

adaptor-related protein complex 3, mu 2 subunit. This gene encodes a subunit of the heterotetrameric adaptor-related protein comlex 3 (AP-3), which belongs to the adaptor complexes medium subunits family. The AP-3 complex plays a role in protein trafficking to lysosomes and specialized organelles. Multiple alternatively spliced variants, encoding the same protein, have been identified. [provided by RefSeq, Aug 2008] (NCBI Entrez Gene Database, 10947)

Link: http://www.ncbi.nlm.nih.gov/gene/10947
Set type: interacting protein
Association: protein-protein associations from low-throughput or high-throughput protein-protein interaction data
Measurement: association by data aggregation

Genes (2):
GRK5 UBC
